Organism: Homo sapiens
Source: Harmonizome dataset HMDB Metabolites of Enzymes
Set type: metabolite
Association: protein-metabolite associations by manual literature curation
Measurement: association by literature curation

Genes (34):
MGLL MTTP PNLIPRP2 PLB1 CPT1B APOB CEL DGAT1 CPT1A LIPE CD36 PNPLA3 PNPLA4 PNLIP APOC3 LPL PNLIPRP1 MOGAT3 P4HB APOA5 LIPG LIPA LIPC MOGAT1 CPT2
APOA1 CETP CES1 SLC27A1 MOGAT2 APOA4 APOE DGAT2 LIPF

Gene set: TG(15:0/22:5(7Z,10Z,13Z,16Z,19Z)/18:4(6Z,9Z,12Z,15Z))
Link: http://www.hmdb.ca/metabolites/HMDB43766
